Gene list: small tail bud
Species: Mus musculus (genes given as human orthologs)
Database: Harmonizome dataset MPO Gene-Phenotype Associations
Description: decreased size or area of the primordial region of the embryo that arises to form the tail of the adult (Mammalian Phenotype Ontology, MP_0012062)
Link: http://www.informatics.jax.org/searches/Phat.cgi?id=MP:0012062
Set type: phenotype
Association: gene-phenotype associations from phenotyping studies of knockout mice
Measurement: association by various assays depending on phenotype

Genes (7):
TP63, TMED2, ROR2, MTHFD1, LRP6, BRWD3, AXIN1
